Organism: Homo sapiens
Source: Orphanet rare diseases and associated genes

Associated genes (1):
- KRT5 (keratin 5): disease-causing germline mutation(s), PMID:12925204

Disease: Epidermolysis bullosa simplex with circinate migratory erythema
A rare, inherited, epidermolysis bullosa simplex characterized by belt-like areas of erythema with multiple vesicles and small blisters at the advancing edge of erythema. The lesions occur on the limbs and trunk and heal with brown pigmentation but no scarring. Extracutaneous involvement is absent. Onset of the disease is usually at birth.
Identifier: ORPHA:158681
Parent terms: is a Epidermolysis bullosa simplex without extracutaneous involvement
